Angina Pectoris
Homo sapiens, Enrichr library DisGeNET

Set type: genes associated with a disease
Resource: https://www.disgenet.org

Genes (58):
LDLRAP1, ATP2B1, NOA1, GGCX, MIA3, RHOA, ZC3HC1, ATXN2, TGFB1, BCAS3, MPL, ABCG5, SERPINE1, LMNA, LIPC, TARID, ZMPSTE24, NOS3, IL6R, MRAS, AVP, APOE, SVEP1, LPA, SCARB1,
CXCL16, BMAL1, TET2, PCSK9, CDKN2B-AS1, PHACTR1, CARF, POM121L9P, JAK2, ARHGEF26, SMG6, ADIPOQ, ABCC6, PLAU, FLT1, TDRKH, JCAD, SMAD3, HNF1A, CYP27A1, LIPA, PLPP3, POC1A, LDLR, APOB,
C2, COL4A1, CDH13, FES, SWAP70, ANGPTL4, ABCG8, GLA
